Gene list: H3K27ac_ES-E14_mm9_1 (part 1 of 3)
Species: Mus musculus (genes given as human orthologs)
Database: Harmonizome dataset ENCODE Histone Modification Site Profiles
Set type: histone modification site profile
Association: gene-histone modification site profile associations by modification of histone near gene in cell line
Measurement: histone DNA-binding by ChIP-seq

Genes (7885):
SWT1, ELL, SNAPC5, FAM50A, PEG10, RALBP1, SNRNP27, CLTA, ZC3H4, SRRM2, IGF1R, RCOR2, RITA1, PLEKHO2, SLC66A2, RBMX2, NISCH, SLC35B1, ACOX1, ITM2C, ATP6V1H, PPP4R1, SETMAR, NSA2, GSDMD,
CBL, TIMM10, FICD, MIR129-1, KDSR, R3HDML, SERINC3, BCAT1, LSM5, ATXN7L3, HIKESHI, SERF2, PALB2, CHURC1, IFT46, FAM91A1, MTCL1, F2RL1, ATL3, COX6C, MGAT5, CD37, PAK3, CD47, FLYWCH2,
TTLL4, METTL18, HAGH, CLCN5, THAP2, CDK5RAP3, TPGS2, PPP1R15B, PAIP2B, LRRN4CL, PLEKHM1, GALK1, ARF5, BRAP, NFE2L1, MAD1L1, MRPS35, PHF20L1, NDUFB3, PNISR, TMEM106A, EPN2, TOR1B, BAZ1B, UBL3,
METTL3, EIF2S1, ITGA5, ATG2B, LLGL1, AGPS, UGCG, MAP3K7, UBE4A, HSPB6, ZBTB43, LRIG2, DMXL1, PPP1R12A, CAPN10, FNDC3B, EIF3F, SLC39A1, FKBP5, TMEM129, INIP, RILPL1, EHMT2, EID2, YPEL5,
LRP10, INO80E, WBP2, NR1D2, PSMA6, GDPGP1, SNORD47, SFSWAP, SEMA4B, YY1, BTBD3, WSB1, LEMD3, ZWINT, TSPAN13, ANKMY2, POLA1, TRIQK, SPRY1, IMP4, F13B, GRK5, PKM, SULF1, TOGARAM1,
INTS13, CLIC1, SELENOP, RHPN2, KPNB1, MYBPC2, CD2AP, H3C8, MPHOSPH8, SCAND1, REXO2, TBX3, CLPTM1, SDHB, IREB2, VASP, TSC22D4, UBE2V2, MRPL45, NUFIP2, SLF1, MRPS21, KLHL9, TFEB, RPLP2,
PPIB, RRN3, ODAD1, DRG2, TRAPPC4, DDIT4, ECT2, PTPN3, PDHA1, TM2D1, LRRN4, UHRF2, ZNF687, CDK15, YEATS2, ZMAT3, VHL, ZNF566, DENND5B, FBXL19, PTPRK, DROSHA, GALNT4, COPS3, N4BP1,
INHBB, OGN, PDCD2, DUSP12, MRPS23, EED, RNF31, MPP4, MCEE, HACL1, HEXB, XYLT2, TMEM65, SNORD58B, MRPL19, MED18, PTPA, SYCP3, TPRKB, TMEM59, TOX4, CLP1, RAB33B, PEX19, RAB21,
ZNF428, DGUOK, ATRNL1, NUP85, ZFP57, MICAL1, AP4B1, GINS1, SNAP23, MAP7D1, AKR1B10, ADAP1, NTF4, PAN2, RPL24, LIMK2, ZMYM3, H2BC3, VDAC3, CTTN, MIS12, DDT, DEF8, TRIM67, CEP76,
EXOSC7, PSMD4, H4C4, HEXD, GOT2, SH3BP5L, RPPH1, COMMD10, PLEKHA4, CSPP1, OMA1, PIH1D1, ZNF665, PSEN1, FBXO3, CAMTA1, PUM2, SMG7, RFX3, REEP3, SPATS2, UBE2O, MUC19, ATPAF1, CDCA7,
UTP23, MRPS30, EIF3E, PSPC1, QPRT, MBD6, CAPN2, FAM13B, MESD, RPA2, RECQL5, ARHGAP42, H2BC21, MSN, PDXDC1, PSMG3, ATP5F1C, MSH2, GJB5, SNHG6, GNGT2, ARMC8, ITPR3, INO80D, MIR302B,
AURKB, MIR24-2, MMP17, STEAP2, MYO9A, SPATA2, MRPL44, TTYH2, HACD3, MRPL17, H4C12, LOXL3, H2AC12, BRD9, CDC50A, RAD17, SNX4, GSE1, ANAPC7, AFG1L, PRPSAP1, TBCC, TESK1, PSMD6, RPP25L,
SETD2, KIAA1143, BAG6, CECR2, YTHDF1, MICOS10, VPS41, RBBP4, OTUD7B, CDK4, CFAP68, RER1, PLAG1, CEP295, FRAT2, PDS5A, PLXNB1, MGAT2, PDLIM7, DDX18, GALE, GPRC5C, PLAUR, OSBPL9, PDLIM5,
H3-3A, DGKH, ESYT1, DENND6A, DCTPP1, RBMXL1, MIR141, NDOR1, EFNA4, UGT8, WDR62, TBPL1, MARF1, PPP6R2, PHTF1, TAF4B, BTBD6, ANP32A, USP38, NCOA5, KLF6, GPR21, DZIP3, PCOLCE, NECTIN2,
BTAF1, PARD6B, NPLOC4, SAE1, COXFA4, DYNLT3, LEFTY2, NEK7, HDAC1, SLC52A2, RAD51C, INTS4, FNBP4, TRAP1, GRPEL1, DOK2, POLL, ATP6AP2, CXADR, NOL11, MIEF2, PID1, TRIM35, PTGES3L, ZNF644,
PKMYT1, RPRD1B, SNORA61, GPSM2, EXOC1, ANAPC11, NDUFAB1, WDR83, SCO1, ZNF280B, C15orf40, SRD5A3, MED29, PPP6C, SHROOM3, CLPB, DPF1, CWC15, PURG, YARS2, EIF2AK2, BCL2L1, RBM19, EML5, ISG20L2,
UTS2R, GPATCH11, C5orf24, NIFK, ARID4B, DCPS, KIF18A, PIP4P1, TMEM201, COQ9, EIF4A1, NANP, CEP250, CACUL1, RNPC3, DDR1, ERI3, FAM185A, BRD3, PORCN, FNTB, NOP56, FAM53C, THOC7, FBXO38,
AK4, DNAJC10, RRP1, NOP16, CUL9, ERO1A, PRR14L, PIPOX, ARHGAP8, ALDH3A2, BASP1, MOSMO, PJA2, GLIPR2, SMG5, DBF4, COA6, EPS8L2, TTK, GLIS3, STARD3, ZNF414, ABCG2, PIGB, MIR3960,
AXIN2, RBPJ, KRTCAP3, LMAN2, CPEB4, CST3, NUP88, PIGO, DPAGT1, SAP25, SUGP2, NME3, CDC20, PALS2, TIGD2, KCTD11, CHD9, CCDC38, ZNF653, ZNF14, SASS6, BRD1, RPS7, TRIP4, TAOK3,
MRPL50, KASH5, ACE, SLC18A1, PRDX6, SUGCT, NUCB1, DYNLT2B, ELOVL5, KIF11, TMEM63A, PRR7, HMGXB3, ZMYND19, H2BC6, FBXO44, FKBP9, TPST2, DTX3, ZNF830, NUP42, SAFB2, MYDGF, IDO2, CARHSP1,
MRPL11, TIPRL, TIMM9, STAT6, MIR34A, YBX3, EPC1, CCNG2, RNF10, SNRPD3, HACL2, MRTFB, RPF1, CDIPT, KLHL17, RFX1, MED31, TMEM179B, MIR23A, DGCR8, ESYT2, GMEB2, DNAJC11, POP7, REL,
SDC1, PHLPP2, ZFAT, ITSN2, NAPSA, IGF2BP3, MPPED2, EFS, HGH1, SYTL1, MAP2K6, CDK8, TSPYL4, RAB23, RPS26, JPT2, CD81, WDR4, CRLF3, XKR8, NADK2, TIMP1, GMPR2, CPTP, PVT1,
ZNF266, SPPL2B, STK11IP, SLC71A1, ZFP42, FUNDC1, MSL2, ITM2B, CYP2J2, CDK12, PHYHIPL, SCAF11, RPL38, AP5M1, ZKSCAN8, STX16, MED21, AURKA, ITPKA, DCLK2, IPPK, IQCH, OST4, C19orf25, PCGF3,
THAP3, RDH13, CRELD2, PSME1, DNAJB11, RESF1, RAB3GAP1, PDSS1, SMAD4, POLR2I, ZYG11A, RSL24D1, CCT2, BAG4, MTHFD1L, FANCL, NUMBL, MASTL, RNF113A, TBL1XR1, ASNSD1, TIMM8B, GUCY1A2, ZCCHC2, GLMN,
SUDS3, TUBA1A, STK11, PPIH, NECAP1, USP42, GAMT, POLR1D, RTN2, BPTF, ASH2L, FGR, CDIN1, CAMKK2, GRIK5, MMRN2, LIG3, SUPT16H, IFI35, CYB5R3, MIMS1, EBPL, CSTB, EPAS1, DIS3L2,
FUBP1, EXOC7, MYCL, ACAA2, SLC4A7, BTG1, AAR2, ACTN1, C11orf65, OPLAH, MEX3D, PTAR1, TOMM6, NUDT8, NDUFA12, ADAM9, TSTD1, ACD, ADO, KIF18B, CLK2, C2orf69, PANK2, KLC4, DHX35,
R3HCC1L, FHOD1, CAMK2N1, HBP1, MTCH1, PBX1, HSD17B14, GNPDA1, STPG2, POLR1H, POLN, RBPMS2, OSGIN2, UTP3, COX7A2, EXOC3L1, ANKRD13C, RFX7, KHDC4, EMC7, NGRN, CRY1, PBLD, TTC7B, ABRAXAS2,
POLR2J, TAOK1, PMPCB, XKR5, SNORA44, ERBIN, EP300, RAP1A, BCL2L13, ETFRF1, POMGNT1, IFRD1, ZNRF3, ZC3H13, MXD3, ELMO2, RIBC1, NALF2, INTS1, TOMM34, ELOB, RBM27, PPP6R3, GMFB, GARS1,
KATNIP, ELMOD3, UPF2, KMT2C, CBR4, PLK4, HSPD1, CCT7, LRRC59, GNG8, HDGFL2, NMRAL1, TFG, DPH6, SLC39A8, SH3PXD2B, ING2, OTUD6B, ERI1, ZNF574, TACC3, SUSD4, ZNF76, ZDHHC9, LNX2,
REXO1, ZFR, LRP8, SSB, THAP6, CPEB2, TXLNB, CENPH, XRCC5, CARS2, NOP2, LYNX1, RCC1, ZNF513, ANXA11, ALYREF, DDX46, IRAG2, TRMT2A, CDCA2, SLC66A3, ZNF274, NDUFA6, BTBD1, HNRNPA3,
FBL, GFPT1, RYBP, PTGR3, RBM41, TLE4, MYRF, BRAT1, UBQLN1, SLC35B2, PHETA1, MED15, NTMT1, ABCB7, IKZF2, MAX, NUPR2, KCTD18, EARS2, SPRED1, KCNJ11, MAOA, PRDX3, VPS72, KARS1,
ZCCHC10, TRIM25, C7orf25, BAK1, ASPSCR1, INAVA, HSPB9, CLHC1, CLASRP, LRBA, LENG9, RPL19, GEMIN6, SNHG1, ARHGDIA, ZRANB2, DNAJB14, ARL6, NIT1, REV1, TMEM167B, DTNB, GXYLT1, AVEN, KLHL21,
RPP14, CKS1B, FBXL5, PHYKPL, RPS6KC1, EEIG1, SHB, NAA40, EEFSEC, TMUB2, TBC1D23, GADD45GIP1, NUSAP1, PNO1, TTC27, DEPDC1B, ARMH3, CCND1, TOR4A, PTPN14, ZSCAN21, SPCS2, OLA1, ARPC4, SNRNP25,
SEPTIN7, CDPF1, BRME1, PTTG1, HAUS8, DICER1, STARD3NL, SMIM15, BEND6, RADIL, UNK, TNKS2, CFAP298, FAM168A, ISCU, RHOA, RPRD1A, C10orf88, GNG13, GTF2F1, KLF15, SETD3, SH2B3, THG1L, ZC3H12C,
LTV1, CPPED1, RAB10, FGF4, ARID3B, MIR92B, TEX9, CDK11B, ATP5MG, TCOF1, PES1, RIC8B, NARS2, H2AZ1, EXD2, PICALM, NAP1L4, CNNM2, SMARCC2, SLX1B, ERMP1, PSAT1, CA13, BUD13, RAB35,
UIMC1, PLEKHA5, ZFAND2B, VPS9D1, CETN3, TMEM263, CAPN1, PTCH1, ATG3, SNORA26, MTHFD1, RPL35A, ZNF692, SPIRE2, PTK2, DEPTOR, BTBD10, MIF, LRRN2, TEX264, BAD, ZFAND5, LETMD1, RYR1, TMED5,
CDC23, TADA3, WDR11, PHYHD1, TPD52L2, TRAPPC8, ATM, GPAT4, BLOC1S3, GPSM3, ALG14, LDHB, SERTAD2, WDR12, POLR3B, SKIL, KCNN2, PDE8A, ZNF518B, RTKN2, EIF2D, MAP4K2, ABT1, TEN1, TAF15,
TDG, DNAJC27, DDOST, GPBP1L1, STK24, CFAP20, FKBP11, UTP14A, SF3A3, PHAX, CD151, FAH, CILK1, TUBB3, BRIP1, DNAJB6, PSMA2, AKAP10, CCDC117, PAXIP1, TRIM39, SMN1, EMB, ZFP1, RRAGB,
LMNTD2, MYO1G, KANK1, YTHDC1, SUMO3, ABHD4, SNORA62, DCAF12, PTPRA, ZER1, ACP6, PHF11, METTL5, PDCD7, BUB3, RAB3GAP2, ZNF827, PRODH2, H2AC20, SRRT, ZMPSTE24, CEP85, STT3A, TMEM131L, SMCHD1,
ZNF408, NEK11, AGGF1, COL18A1, CDT1, ODAD4, CERS4, DUSP7, CYB561D1, RBM48, EIF4E, POLR1A, ZMAT1, GOLPH3L, COX17, HNRNPH2, PHF20, PARP1, ANKRD10, IFT122, SPINT2, C6orf136, KAT6A, SLC6A15, USP26,
RBBP8NL, YAP1, PYGO2, RAD23A, MSRB2, POLR1F, STK4, NMD3, PRDM14, FAABTP, PRADC1, AKAP19, HEATR1, MRNIP, ANO6, ARFIP2, PET117, ZNF746, ILF3, CBLB, PSMA4, ABCG1, CAPNS1, ZNF595, RCC2,
FASTKD1, ERCC3, FOXRED1, TSLIG2, TIMCC, HERC6, TXNDC15, ANKFY1, ZCCHC4, ERG28, HNRNPA0, ABRAXAS1, NBEAL1, MCEMP1, TNS2, SLC5A6, SOD1, CCDC171, CHST5, PAICS, SEMA4C, CCDC71L, VCL, ARHGAP11A, TMEM138,
ZNF319, UBXN8, GMIP, POLR1B, PDZK1, ZNHIT2, CNIH1, KEAP1, CEMIP2, ATPSCKMT, ZW10, FOSB, C1orf210, MOSPD3, BDP1, SYK, SFMBT1, ULK3, CBFA2T2, H4C3, ZNF627, PTPN9, LEMD1, CDC42BPG, DELE1,
SDHA, OSBPL1A, CCDC162P, NRAS, MED28, UBE3C, MLXIP, TATDN3, NCKAP1, MMP25, MCM2, BCL7A, SLIRP, RNF41, ZNF668, UBA52, TUBGCP2, AAMDC, MRPL30, LCORL, NPC2, ALG1, NOAZFP, MDH2, GTSF1,
GANC, H4C1, MIRLET7G, ATP9B, IKBKG, PTDSS1, LMBRD2, ST3GAL2, RBBP5, HSPA8, KIF20A, STOX2, KPNA3, KDELR3, TMEM116, MRPL39, ASAH1, FKBP10, RNF167, DHRS7, FAM117B, CSK, CREBRF, CEP162, SERPINE1,
NDUFB2, YIF1B, PLAGL2, FBXO2, RAN, PSD, TMEM107, PCLO, XRCC6, FIG4, ASF1B, RAVER1, NPEPPS, TUBGCP5, RAMAC, CCN2, ABHD10, ELK4, TCF15, EME2, DTL, WASHC5, TSTD2, BNIPL, TCEANC,
ODF2, FBXO28, ZNF622, METAP1, APOBEC2, NPHS1, AMMECR1, TINAGL1, EIF3B, THAP7, ZBTB3, PSMC2, NFU1, POM121, TPRA1, VPS35L, ATXN10, SLC25A39, MSH4, PTBP3, SUPT6H, ALDH7A1, ATF7, DUS4L, HMGXB4,
FN1, OSCAR, NKTR, LRCH3, PI4K2A, NOTCH1, ERCC1, STIP1, ZFAND2A, PCBD2, NFATC2, NFAT5, GASK1B, MTRFR, ZNF780A, IKBIP, TMEM154, MIR302A, CALM2, AP2M1, TM9SF2, ADAT1, RAPH1, RPL17, ITPKC,
COG5, GBE1, GRB2, TTC19, ZNF438, NEK8, SERPINI1, HSP90B1, CBARP, CASC3, MCUR1, SZT2, MAML1, BORA, ARID1A, PPP2R2A, PALM3, ALKBH5, ECM1, CPSF3, RAD51B, DCTN6, PTK7, FAM133B, ESRP2,
TSNAXIP1, FAM227A, TOR2A, CRYZL1, CENPM, OGA, C14orf39, EDN1, SENP7, KRTAP1-5, SNORD35A, NNT, USP27X, PCYT1A, FUT8, MSRB1, TMC8, CD164L2, PRRG2, RUFY1, PIN1, ARL4C, PLSCR1, TMEM175, ANKRD17,
POLD3, MIEF1, TRRAP, RRAGD, POLG2, MAD2L1BP, CORO1C, GNL1, MTMR14, ING3, ATAT1, MRPL34, CKS2, NEMF, ACTN3, TECR, ABCA7, NTHL1, AP3S1, USP31, CUL3, TAB2, RC3H1, DYNLL1, HINT2,
ALDOA, TRMT1, TNNT1, PDAP1, TMEM37, CELF1, ZBTB14, TSPAN31, CHKA, XPNPEP3, TLK2, CEP192, STYXL1, SERINC5, TAF12, TRMT61B, NME4, TRIM37, SNORA78, KCTD21, RNF121, FKBP3, HPF1, SDC4, ZNF706,
ZNF585A, MPC2, SNRPA1, PHKG1, TIMM44, LARP1, FSAF1, VPS26C, LYPLA1, NRF1, XIST, NOTCH2, CLNS1A, MRPS34, CDCA7L, CUL4A, UBE3B, UBR5, LYSMD1, LIG4, TBC1D17, SEC24C, ANAPC2, RHOB, DOCK5,
MIR194-2, LUC7L2, KLHL24, THOC6, FDXACB1, GLT1D1, ZCRB1, NONO, ADH5, PDP1, C5orf22, B4GALNT4, GOLGA2, S100PBP, CDC26, SLCO4C1, ACKR3, SLC25A14, PALD1, MSANTD2, ETAA1, FBXO45, RCCD1, CCDC146, P4HB,
RCN1, CERKL, TMEM63B, NEO1, AHDC1, CHAC1, APOE, TCEAL8, TSFM, PABPC1, LAPTM5, NICN1, SLC11A1, RASSF3, SRP9, CERK, MAP3K2, EPHB3, OCIAD1, ACVR1B, SNX10, MORC4, GOPC, SEC11C, RNF6,
COQ6, C6orf62, EGR1, PHC3, INO80, NOTCH4, HMG20A, GPRC5A, SMIM7, RAB9A, ARL6IP6, CENPO, CIRBP, CMTM4, RPL31, PIBF1, RNF19A, PJA1, VEGFB, RIOX2, CAMK2G, ADAM10, ZFTA, MPZL1, TTLL6,
NDUFV3, PGGHG, SURF4, KAT6B, DDX50, EIF4EBP2, HSD17B10, SLC35D1, FBXO33, KLF4, CLMB, NOLC1, PICK1, JUP, RPS6, RCN3, TULP3, COX7C, POLR1C, SAMD8, RAD18, GPATCH4, WDR82, NSD1, DEK,
SMAD1, PRP4K, CHKB, MMS19, MRPL51, SLC39A6, HNRNPU, GPATCH8, TBP, CDC42BPA, ITGB7, PIK3CB, FLYWCH1, TMUB1, HMCES, FEZ2, PNN, HSD3B7, NDUFA3, USP11, RRM1, BMPR1A, ZNF367, KIAA0930, PITPNC1,
ATP11B, CLK1, EP400, SNX30, RPL27A, PMEL, NPTN, PLK3, OAZ1, MALSU1, NSUN2, SELENOI, NOA1, UROS, ARID3A, VRK1, EDF1, TOP1, OXSR1, C11orf71, NSMCE1, VARS2, GAR1, LYRM7, MEX3C,
FBXO11, RPS28, UPF3B, COPS4, NOS3, MLH1, PANX1, YTHDC2, SNORD1C, PKN3, IL11RA, HIPK4, SNORA16A, CDC14A, HARBI1, ZNF664, SCAPER, ICMT, BCLAF3, ZPR1, ELK1, TMPRSS12, SLK, FKRP, SART3,
SNAPC2, MLEC, ATXN3, SPRED2, MGST3, WDR37, L1TD1, SLC33A2, CDKAL1, ATP5MC2, CALB2, CSNK2B, SLC23A1, GOSR2, SLC25A5, CCHCR1, CHMP4B, WBP4, PARP11, EBI3, GDI2, EFCAB12, FOXA3, APOBEC1, STN1,
RFC2, HIF1A, PI4KB, SS18, TRMT5, MIGA1, MAPKAPK3, SEC23B, KLF1, CBX7, ALAD, PSORS1C2, BEX2, GATAD2A, UBE2K, MGME1, RPS15A, PSME4, LEPROTL1, UBE2G1, RIT1, NAT8, ATP5MF, RPL23A, RAB18,
DENR, DEPDC5, SEC62, MED20, PIKFYVE, CCDC9, FZD2, DST, TRAPPC14, CYFIP1, PPP4R3A, HUWE1, TRO, DCK, CEBPB, CENPN, BBX, PNP, GTF2E1, ERBB3, KIF5B, OGFOD2, SPAST, SLC22A7, TMEM38B,
CD276, WDR43, ZMYM6, FKBP4, ZBED3, WTAP, TMEM183A, GSTA4, LONP2, TBC1D13, THOC1, PLA2G15, PAM16, HDDC2, FEM1C, RABGGTA, SLC7A6, GIT1, TMEM230, PDHX, LIMS1, RSF1, RAP2C, TAF7, EIF4E1B,
TBC1D10C, H2AC14, ZC3H14, DCAF17, ECH1, MIX23, POC1B, SLX4IP, MACF1, GRHL2, SRC, MOB4, ZMYND11, PDE9A, TMEM169, TTC39B, RAB14, HAP1, STRIP1, SLC16A1, VMA12, SNAPIN, CCT3, NUP43, GPR173,
H2BC26, DNAJC9, TP53INP2, RNF7, PIK3IP1, SMG1, RIOX1, ACP5, H2AZ2, MARCHF7, PIGM, MTCL3, GLOD4, SCUBE3, MTMR3, MTERF3, ARL10, TPX2, A4GALT, RANBP10, COX20, SEC11A, SLC35F5, MBD4, DHX29,
CYB5B, MYCBP, IRAK1BP1, GGN, KCNG3, CD164, SOS2, ZFP91, TMEM47, SLX9, RPL27, EPN1, DOK1, PTPN12, GLB1, SYCE2, ZDBF2, FAM25C, GPRASP1, PPM1F, GYS1, TBC1D7, SHMT1, USP14, CCN4,
SNAPC4, USP36, NAA30, FBXO5, RHBDD1, ZNF605, PLD3, IRF1, SLC39A7, B3GALT6, USE1, EIF4A3, ERRFI1, TOP2A, BRSK1, MEN1, AP3B1, H2BC13, FIRRM, MTRES1, UBAP2, SLC12A9, LPP, SLC5A1, B3GALT4,
KTN1, NRDE2, BNIP2, SETD4, RAC1, CAT, ANKRD13A, CLDN7, RHOT2, ALKBH1, MBTPS1, DRAP1, DNAJC21, ACYP2, MED8, ELP4, PTRHD1, TMEM258, GART, RIF1, SMARCC1, PASK, H3-3B, ZNF592, ZBTB41,
MYL12A, COQ5, ZC3HAV1, SNORD45B, APOBR, CLPTM1L, KMT5A, TP53, TRMT61A, CHST12, ATIC, ARHGAP17, KLHL3, RNF20, PDZD11, RNF181, ZNF790, TTC32, SLC35A1, IGDCC4, SLC38A10, COA5, DYRK1A, CHMP6, CIT,
RAB5B, CACNG6, HEMK1, H3C2, MAF1, INPP5K, TRAIP, ME1, ACRBP, NXT1, NAGK, ETV5, ZNF326, HACD1, IQCE, DPYSL2, RPN1, ZNF317, PMM2, BLCAP, SNRPD1, XPO6, TMCO4, KAZALD1, RNF34,
GADD45B, YPEL2, AP1AR, RIOK3, TRMT112, SMIM13, SIAH1, RPL30, DIAPH3, NAA16, PTCD2, DENND2A, FAM187B, ACVR2B, MIR497, PPT2, CMPK1, UBR1, DZANK1, TRIM33, PPP1R35, TEX22, DLG1, DIS3L, TPR,
RBMXL2, NEURL2, KIF16B, SPRED3, METTL14, GPD2, EXOC2, PRRC2C, TPM4, MAP4K4, U2SURP, ZFP37, NHSL3, SEMA6C, PPP2R1A, MED7, KMT2A, COG8, CDCA8, NR0B1, ARMC6, SLC20A2, PACSIN2, ARHGAP39, MAP2K3,
EXOG, RABAC1, RPL15, FBH1, MCTP2, GPR160, MTG1, MINK1, CACYBP, SCFD1, ARHGAP21, ZNF365, SNORA19, P3H1, H2BC15, PRSS48, ZMAT5, MFN2, SDHAF1, PHLDA3, SCARB2, OXA1L, MZF1, PEDS1, SMAP2,
CRTAP, FKBP8, SETD6, ZC3H8, UVSSA, ZNHIT3, PEAK1, RRP9, PLPBP, PSMC1, ZNF383, E2F1, CBX3, SLC4A11, ICAM5, SH2B1, CNOT8, JUND, DNALI1, COPG1, ACAD11, SNU13, VPS51, CTSL, MYO1C,
GLYR1, CCDC88A, E4F1, EIF5, PSMD2, MTHFD2, CD2BP2, RNF168, MAPK12, ANKZF1, SIRT7, ARL14EP, LRP5, TMEM68, ATP7A, MGA, TUBB, GPT2, FPGS, NDUFC1, NIPA2, CNOT6L, DMTN, COX14, WAPL,
SNRPC, AXIN1, BEX3, LRRC3, PURA, SMIM14, SSC4D, BRIX1, UCK1, M6PR, CALHM2, DTD2, ATP6V1G1, AKR1A1, C14orf119, ENGASE, IFT80, CSNK1A1, PRPF6, TRIM63, XDH, DVL3, TRAPPC9, CCDC136, RMI1,
BBS10, TLN1, SLC25A3, GRM4, MVK, FBXO15, SNRNP48, FLNB, ABL1, NME6, SLC44A1, GSK3A, RPP25, CLTC, ASNS, CCT8, NSMCE3, NDFIP2, DAAM1, CUL1, TMEM237, RAP1GDS1, GGA1, NFKB1, ARL6IP1,
ARHGAP35, TMEM184B, TIMM10B, PRKACB, ACTMAP, JAG1, CADM1, CDC40, ANAPC16, TSPAN14, DDI2, THOC2, TUBG1, RHNO1, MAIP1, CLN8, DNAJB5, MAGT1, XRCC4, TM2D2, WIZ, MAP2K5, TBC1D22A, EPX, STARD7,
UPF3A, CAGE1, DKC1, DHCR7, TEDC1, CKAP2, PLEKHF1, NUDT16L1, CSTF3, INSL3, NELFB, USP43, SLC51A, TWNK, PELP1, POLE2, IFT20, ASCC3, MRPL32, C17orf75, ATL1, NAT10, AASDH, PHF23, GMNN,
PHTF2, KIF15, ZNF236, ARHGAP12, TMCO6, MTDH, FOXP4, PIGA, ZNF24, MIR181D, PDCL, H3C3, NARS1, MYH7B, ZNF226, AMN1, BOP1, PCNT, RAB24, SLC6A8, UBAC2, PPID, PAFAH2, TSR1, AKIP1,
TIMM50, PPP2R5A, ASB6, TRIP6, VAT1, PDGFA, CEP170B, RBM33, NEDD4L, CYB5R1, VMP1, GTF3A, HES3, IGSF10, SAP18, ZBTB7A, C19orf38, ZGRF1, RBM39, DIPK1A, TATDN1, ARCN1, ORAI1, XRN1, ZFC3H1,
FHIP2A, JRK, LRRC56, CHD1, TWF2, CHMP2A, SLC17A9, BMP4, RPL10, TBC1D10B, MTG2, ARRDC1, TRABD, TBC1D9B, TAPT1, PPP5C, TAX1BP1, GINS2, RGS9BP, RCHY1, PPP1R9B, PYCR2, DUSP1, METTL4, MPST,
SLC35G1, MAGEB3, FAM3A, ENPP3, MED19, GALNT1, ARID2, WDR13, HYCC2, PELO, SLC26A5, SPINT1, TANC1, PPP1R3F, MBIP, KIT, SRSF1, KPNA6, PALS1, EIF4B, TMEM42, DERL1, TGFBR1, SRGAP2, RBM45,
SETDB2, PPP3R1, FBXL22, TRPM2, AHSA1, SERAC1, ZNF771, TMEM143, AMER1, CWF19L2, CBX5, APLP2, LUC7L3, TASOR, PDP2, ZNF616, CAMKV, XRRA1, SLC30A9, CTBP1, METTL25B, TIAL1, ELAVL3, OIP5, PDE12,
LPGAT1, NAF1, RRAGA, BCL6, BSDC1, PLA2G5, TICRR, DONSON, CUEDC1, SUPT7L, MIR302D, WDR77, POGZ, HDIP1, ATP13A1, RHOG, COP1, EPB41L2, PHF5A, SLC25A11, GGTA1P, EEF1AKMT2, PDK3, CCDC126, TOR1AIP1,
SPTY2D1, INTS7, RANBP1, GRN, CUL4B, PRDM4, RSPRY1, SYNE3, ZBTB4, MIR18A, RNU12, PMPCA, SNORD99, FUBP3, VANGL1, GOLM2, CCZ1, COASY, TRAF3, ZNF512, MRPL28, MAD2L2, SCPEP1, PRIM1, ICAM1,
PSMB3, TRAPPC1, CYB561D2, ALG2, B4GALT1, H1-10, PIGN, RPL9, FZD5, SF3B2, RALGPS2, GTF3C6, DYNLT4, IVNS1ABP, PSMD8, CREBZF, CEP97, ATP6V1C1, PBDC1, CNPPD1, ZNF518A, NAA60, RHOQ, NUDT6, UBQLN4,
LARP7, CAST, NT5C2, TAF6L, SLC25A45, MFF, DHRS4, COPS2, DNMT3B, RPS25, JARID2, GPN3, EHMT1, NT5C3A, RETREG2, LSM10, DPCD, POT1, UTP18, DPPA3, AHCYL1, SOCS5, VIPAS39, RPA1, NFYA,
RAB11A, KTI12, WDR26, PPP1R11, ELK3, LRRC42, EPB41L5, PANK1, CTC1, CGN, UBA5, MIER1, MPP1, ERP29, MED9, SGSM2, ZNF436, HSCB, NSUN4, EPC2, HINFP, RBBP9, ERI2, DERL3, SIGIRR,
TANGO6, PLAA, ZMYND8, ZMYND12, JUNB, HSD17B11, IBTK, CYRIB, HS2ST1, ZC3H18, NQO2, PLXDC1, NET1, PEF1, POLR2G, MRPL47, RNPS1, GAPVD1, MUTYH, AFG3L1P, ZNF397, YIPF3, FOXO4, SUMO2, HNRNPL,
GTF2A2, PNPLA7, EFNA1, FBXW2, PA2G4, CALD1, POLH, NIPSNAP3B, FAM228B, NUDC, NCAPD3, RBM42, CRCT1, LRP11, DNTTIP2, PGPEP1, MRPS27, RBM10, DHX15, PRDM10, FAAP20, KIF1C, MCM3, HELB, NEMP2,
TMEM69, LEKR1, MSANTD3, CDCA4, L2HGDH, ZNF846, H3C1, RNF13, SHMT2, TFDP1, SPECC1, MIR182, UBAC1, GCM1, UBE2J2, PSMB4, TEDC2, AZI2, RASAL2, FIGNL1, FRS2, ZNF426, NMT2, CHCHD4, LDLR,
G6PD, H4C11, ADK, CA3, CASK, UQCC5, NIPA1, SCAI, CRYBA4, RAB7A, EOGT, MED13L, POR, ZNF606, NOSIP, MRPS33, PTOV1, EEF1E1, RFC1, MARCHF5, RRAGC, PPTC7, SYNGR4, ZNF787, COA7,
DPH1, GIPC2, ELMO3, LY96, AHCY, MEF2D, RFESD, PPP1CC, BAIAP2, SLC40A1, CELSR3, HSF2BP, FANCI, RBM47, PIM2, COPS8, COG1, LOC100129361, KCTD5, JMJD6, KCNC3, XIAP, CLCNKB, DDA1, ZBTB34,
VPS11, BORCS8, CFAP20DC, ZNF189, UBFD1, ANKIB1, TNRC6B, GPC1, TSPO, UBR3, PODNL1, CBX1, MYO19, RNU11, H2AC15, PCF11, CPSF4L, ZDHHC3, TCEA3, GDF15, CCDC167, DNMT3A, RNF40, COQ8B, BCKDK,
DAD1, MARCHF8, CLK3, MTA2, SMNDC1, SFR1, FBXL4, HSPA1B, RFNG, KHDRBS1, KRCC1, PDGFB, ADSL, SENP6, BCAP31, ZFP82, B3GLCT, SKA1, UBTD1, C9orf43, PIK3C2B, DAZAP1, HADH, SART1, MAP3K11,
TLE6, TBC1D5, EMP3, TMEM41B, C5orf15, KBTBD2, MAN1A2, ZNF511, ZNF865, LSS, NRBP1, HMGN5, SNORD96A, PABPC4L, PHLDB1, IMMP1L, CCNG1, EXOSC4, CDC37L1, PCGF2, ZBTB5, PPARGC1B, HIC2, STRN3, HGS,
CDC14B, PMEPA1, PTPRF, PFN4, TEAD1, ZNF646, NDC1, AP4S1, ERCC4, DLL3, KCNRG, TARS3, KDF1, STOML2, CAD, ZMYM2, PTCD1, MFAP3, AZIN1, PHIP, BRK1, HELLS, TCF7L1, SNORD65, PHF13,
FAM120B, RBM26, METTL2A, LRIF1, NAP1L1, DECR2, MIR200C, CDC42EP4, KDM2A, TMEM95, TM2D3, SIL1, DDHD1, UBE2A, DDRGK1, NDUFS3, SCRN3, NDUFB9, MIR20A, TMEM245, BBS2, GPANK1, PREP, ZFYVE21, TAF5L,
RFFL, GABBR1, ARFGAP2, SNORA21, MIR210, KAT2A, DGKA, ZNF407, PTGFRN, NABP1, LYPLAL1, MTF2, SF1, BRCC3, CCT4, GALT, CD93, SLC12A8, RC3H2, CEP43, ZFAND3, ACBD3, PIR, CNOT9, NCOR2,
TMEM79, TMED10, ATP6V1A, DNPEP, CTF1, ZNF395, PFAS, POLM, RPS5, PRKCZ, NRM, TIMM21, SNAP47, RPL12, OPN3, CCDC92, NHP2, SGCE, DPPA5, DCAF6, TRH, MYO10, MYH10, SMG9, CSNK2A1,
SNORA41, POLR2A, C18ORF21, RAPGEF1, PIAS4, DNAJC14, CHCHD5, TSG101, TUFM, FMR1, FGD6, CEP290, H2AX, SKA2, FIS1, FAU, CEP120, CSAD, ALG12, TOM1, KIRREL1, RPL14, PHC1, S100A11, TCP11,
PBK, ZNHIT1, SECISBP2, PDIA4, AKAP11, BRCA1, RNF141, FBXO6, LIN9, REPS1, TCF4, LZTR1, DOCK11, MYSM1, USP22, ADPRH, ZNF260, CCNO, AMOTL1, NID2, ZFP36, AGPAT4, SOX12, ZSWIM3, XXYLT1,
VPS39, CCDC15, SARNP, APOA2, AMT, HSPH1, PABIR1, SNRNP40, NECTIN3, TRIP10, SLC25A26, OGFOD3, SLTM, PPAN, AOX1, HSPE1, EXOC4, NIBAN2, PLEKHG2, TSPYL3, JADE1, DNAI4, TBL3, CPT1C, DCTN4,
BTF3L4, EXD1, RGP1, MIS18BP1, ST7L, MIR192, CS, ZNF503, IBA57, SPG11, SMAD5, RAB8A, LSM14B, H2AC4, PRX, TAF1, LRRC34, PBRM1, TOE1, BICDL1, FNDC10, CYB5D2, ABHD17C, NR2C2AP, COX7A1
